# ZNF737

Organism: Homo sapiens
Source: miEAA, miRTarBase mature

microRNAs (8):
- hsa-miR-125a-3p
- hsa-miR-764
- hsa-miR-544b
- hsa-miR-3934-5p
- hsa-miR-8068
- hsa-miR-649
- hsa-miR-490-3p
- hsa-miR-7162-3p
